Organism: Schizosaccharomyces pombe
Source: Gene Ontology annotations
Aspect: molecular function
Evidence codes: EXP inferred from experiment; IDA direct assay; IEA electronic annotation

Genes annotated directly (5):
- cdr2 (serine/threonine protein kinase Cdr2): enables, IDA PMID:24982431
- imp2 (F-BAR domain protein Imp2): enables, IDA PMID:26776521
- scs2 (VAP family protein): enables, EXP PMID:39110593; IEA
- scs22 (VAMP/synaptobrevin-associated protein family protein): enables, EXP PMID:39110593; IEA
- ync13 (Munc family exocytic/endocytic regulator Ync13): enables, IDA PMID:30044717

GO term: phosphatidylserine binding
Binding to phosphatidylserine, a class of glycophospholipids in which a phosphatidyl group is esterified to the hydroxyl group of L-serine.
Identifier: GO:0001786
Parent terms: is a phospholipid binding; is a anion binding; is a modified amino acid binding
